Gene set: flap endonuclease activity (GO:0048256)
Species: Caenorhabditis elegans
Database: WormEnrichr library Coexpression Predicted GO Molecular Function 2018
Set type: genes predicted for the term from their co-expression with genes already linked to it

Genes (98):
aap-1, act-2, ani-2, ari-1.4, athp-2, atx-3, C17G10.1, cas-2, cdc-25.1, cdk-11.1, cec-10, cep-1, chl-1, cku-70, com-1, cpb-3, cyb-2.2, drsh-1, dscc-1, dut-1, dvc-1, eri-1, exo-1, exo-3, F52B5.2,
F55A11.4, F56D2.2, fan-1, fbf-1, fbxl-2, fsn-1, gld-3, glh-2, glh-3, glp-1, hda-6, him-18, hira-1, hop-1, hpr-17, ify-1, inx-14, inx-22, ipla-3, K12D12.5, klp-19, lex-1, mcm-10, mes-1, mes-4,
mex-5, mex-6, mig-5, mre-11, msh-2, msh-6, mut-7, npp-10, npp-16, orc-1, orc-5, pash-1, pgap-1, plk-1, pold-1, pold-2, polh-1, polk-1, puf-7, rad-50, rad-51, rcor-1, rfc-1, rfc-3, rpb-3,
rtel-1, scc-1, sin-3, slx-1, smgl-2, snpc-1.1, snpc-1.2, spd-2, spn-4, such-1, T12C9.7, tbc-2, tbg-1, tbp-1, tdpt-1, tim-1, usp-46, wago-1, wee-1.3, xpf-1, ythc-2, ZK632.2, ZK973.1
